# GOBP_MIRNA_TRANSCRIPTION

Organism: Mus musculus
Source: MSigDB 2026.2.Mm, GO biological process

miRNA transcription

Members (81):
- Rest (RE1-silencing transcription factor)
- Ppara (peroxisome proliferator activated receptor alpha)
- Bmp2 (bone morphogenetic protein 2)
- Foxo3 (forkhead box O3)
- Rela (Rela proto-oncogene, NFKB subunit)
- Spi1 (Spi-1 proto-oncogene)
- Tnf (tumor necrosis factor)
- Smad1 (SMAD family member 1)
- Ncor1 (nuclear receptor co-repressor 1)
- Twist1 (twist basic helix-loop-helix transcription factor 1)
- App (amyloid beta precursor protein)
- Srebf1 (sterol regulatory element binding transcription factor 1)
- Wt1 (WT1 transcription factor)
- Notch3 (notch 3)
- Sox9 (SRY (sex determining region Y)-box 9)
- Myc (Myc proto-oncogene, bHLH transcription factor)
- Ddx43 (DEAD box helicase 43)
- Ngfr (nerve growth factor receptor (TNFR superfamily, member 16))
- Il10 (interleukin 10)
- Gata4 (GATA binding protein 4)
- Stat3 (signal transducer and activator of transcription 3)
- Hdac4 (histone deacetylase 4)
- Smad6 (SMAD family member 6)
- Bmp4 (bone morphogenetic protein 4)
- Notch2 (notch 2)
- Srf (serum response factor)
- Hdac2 (histone deacetylase 2)
- Olr1 (oxidized low density lipoprotein (lectin-like) receptor 1)
- Pparg (peroxisome proliferator activated receptor gamma)
- Gnl3 (guanine nucleotide binding protein nucleolar 3)
- Ctcf (CCCTC-binding factor)
- Nfatc3 (nuclear factor of activated T cells, cytoplasmic, calcineurin dependent 3)
- Yy1 (YY1 transcription factor)
- Nr1h2 (nuclear receptor subfamily 1, group H, member 2)
- Esr1 (estrogen receptor 1 (alpha))
- Gata3 (GATA binding protein 3)
- Nfatc4 (nuclear factor of activated T cells, cytoplasmic, calcineurin dependent 4)
- Jun (Jun proto-oncogene, AP-1 transcription factor subunit)
- Smarca4 (SWI/SNF related, matrix associated, actin dependent regulator of chromatin, subfamily a, member 4)
- Ddx5 (DEAD box helicase 5)
- Myocd (myocardin)
- Smad3 (SMAD family member 3)
- Tgfb2 (transforming growth factor, beta 2)
- Fos (Fos proto-oncogene, AP-1 transcription factor subunit)
- Agt (angiotensinogen)
- Trp53 (transformation related protein 53)
- Hif1a (hypoxia inducible factor 1, alpha subunit)
- Tead1 (TEA domain family member 1)
- Gata6 (GATA binding protein 6)
- Ptger3 (prostaglandin E receptor 3 (subtype EP3))
- Myb (Myb proto-oncogene, transcription factor)
- Nfib (nuclear factor I/B)
- Zfp512b (zinc finger protein 512B)
- Mrtfb (myocardin related transcription factor B)
- Tgfbr1 (transforming growth factor, beta receptor I)
- Ppard (peroxisome proliferator activator receptor delta)
- Ar (androgen receptor)
- Fosl1 (fos-like antigen 1)
- Nr2f1 (nuclear receptor subfamily 2, group F, member 1)
- Tgfb1 (transforming growth factor, beta 1)
- Rara (retinoic acid receptor, alpha)
- Ets1 (Ets proto-oncogene 1, transcription factor)
- Apln (apelin)
- Atoh8 (atonal bHLH transcription factor 8)
- Nr3c1 (nuclear receptor subfamily 3, group C, member 1)
- Gata2 (GATA binding protein 2)
- Srebf2 (sterol regulatory element binding factor 2)
- Prl (prolactin)
- Pax6 (paired box 6)
- Bmpr1a (bone morphogenetic protein receptor, type 1A)
- Egfr (epidermal growth factor receptor)
- Tert (telomerase reverse transcriptase)
- Pdgfb (platelet derived growth factor subunit B)
- Smad4 (SMAD family member 4)
- Il6 (interleukin 6)
- Ddx17 (DEAD box helicase 17)
- Pou2f1 (POU domain, class 2, transcription factor 1)
- Ncor2 (nuclear receptor co-repressor 2)
- Egr1 (early growth response 1)
- Mrtfa (myocardin related transcription factor A)
- Klf4 (Kruppel-like transcription factor 4 (gut))

Exact source: GO:0061614
